Gene set: NCI-H1436
Species: Homo sapiens
Database: Harmonizome dataset COSMIC Cell Line Gene Mutation Profiles
Description: disease: carcinoma; classic small cell lung cancer (lung primary) (Cell Line Ontology, CLO_0007996)
Set type: cell line
Association: gene-cell line associations by mutation of gene in cell line
Measurement: gene mutation by data aggregation

Genes (896):
A1BG, AADAC, AANAT, ABCA13, ABCB1, ABCB9, ABCC11, ABCC9, ABCF2, ABLIM3, ABRA, ACAD9, ACAP2, ACKR5, ACO1, ACSBG2, ACSS1, ACTG2, ACTRT2, ADAMTS12, ADAMTS16, ADAMTS9, ADAMTSL2, ADGB, ADGRB1,
ADGRF3, ADGRL3, ADGRL4, ADGRV1, ADIPOR1, ADM2, ADRA1B, AFDN, AFG2B, AHI1, AIM2, AIPL1, AJUBA, AK5, AKAP13, AKAP14, ALAS2, ALKBH2, ALOX5AP, ALPK2, ANK2, ANKAR, ANKFN1, ANKRD13C, ANKRD18A,
ANKRD50, ANO1, ANO3, APBA2, APCDD1, AR, ARAP2, ARFGEF3, ARHGAP17, ARHGAP33, ARHGAP5, ARHGEF5, ARID1A, ARMC5, ARNT2, ARPC5L, ARRDC2, ARSI, ASAP1, ASCC2, ASCC3, ASIC3, ASNSD1, ASTN2, ATF4,
ATP10A, ATP11C, ATP12A, ATP13A5, ATP1A2, ATP2C2, ATP5MC2, ATXN1, ATXN2L, AVPR1B, BAG3, BBS9, BBX, BCAR1, BCL9, BEST1, BLM, BMP2, BMPR1B, BMPR2, BORCS5, BPI, BRDT, BTLA, BTNL3,
C6, CACNA1B, CACNA1C, CACNA1E, CACNA1I, CACNG8, CAGE1, CALHM3, CAMK4, CAMKMT, CAMSAP1, CARMIL1, CASD1, CAVIN4, CBFA2T2, CCDC175, CCDC18, CCDC191, CCDC39, CCDC40, CCDC63, CCDC97, CCM2, CCNE1, CCSER2,
CD163L1, CD34, CD53, CD86, CDC16, CDC42BPB, CDH12, CDH13, CDH18, CDH19, CDH4, CDHR5, CDK15, CELSR3, CEMIP, CEMIP2, CENPC, CENPF, CEP104, CEP135, CEP83, CERT1, CFAP100, CFAP46, CFAP74,
CGNL1, CHAT, CHM, CHMP3, CHRM4, CIITA, CLIP4, CLPX, CNGB3, CNTNAP4, COG5, COL11A1, COL12A1, COL19A1, COL24A1, COL2A1, COL3A1, COL4A3, COL4A4, COL7A1, CRB1, CREB3L1, CRELD2, CROCC, CRTC3,
CRY1, CRYZ, CSF2, CSMD2, CSNK1D, CST2, CT47B1, CTR9, CTSL, CUL7, CYP1A2, CYP2A6, CYP4A11, CYP4B1, CYP7A1, CYSLTR1, CYTH3, DACT2, DAPK1, DBX2, DCAF15, DCAF8, DCHS2, DDX24, DDX5,
DDX53, DDX60, DICER1, DIS3L2, DISP2, DLGAP4, DMBX1, DMRTB1, DMRTC2, DNAH3, DNAH7, DNAH9, DNAI2, DNAJA2, DNAJC1, DOCK1, DOCK2, DOCK8, DOCK9, DPH1, DPP10, DPPA4, DPY19L2, DRC3, DRD3,
DSC1, DSCAM, DSG1, DSG2, DSG3, DSG4, DSP, DTX4, DUOX1, EBF4, EGF, EGFLAM, EIF2D, EIF4G1, EIF4G3, ELMO1, ELOA2, ELOA3P, ENGASE, ENO1, ENPP2, EPB41L3, EPB41L4A, EPHA6, EPPK1,
EPSTI1, ERBB3, ERCC6, ESYT1, EVC2, EYA1, EYS, F2RL2, FAM133A, FAM13C, FAM157A, FAM170A, FAM171B, FAP, FASTKD3, FASTKD4, FAT3, FAT4, FBLIM1, FBN1, FBN2, FBXO40, FBXO43, FBXW10B, FBXW7,
FBXW8, FCGBP, FGD5, FGG, FILIP1, FLG, FLG2, FLT1, FOLR1, FOSL1, FREM2, FSD2, FSIP2, FUT6, FZD10, FZD7, GAK, GAL3ST1, GALR1, GART, GAS2L2, GATAD2B, GBP5, GEM, GGA2,
GGNBP2, GIGYF2, GIMAP7, GLI3, GMIP, GPAM, GPC4, GPR139, GPR15, GPR156, GPR6, GPRC6A, GRIA1, GRIK3, GRIN2B, GRM5, GRXCR1, GSDMD, GSE1, GXYLT1, H1-7, H3-7, H4C4, HADHA, HCFC1,
HCK, HDAC5, HECW2, HELZ, HEMK1, HK2, HMSD, HNF4A, HOOK2, HOXA11, HOXD3, HPD, HSPG2, HTR1B, HTT, HYDIN, ICAM1, IFT57, IGF2R, IGLL5, IGSF3, IHO1, IL1RAPL2, IMPG2, INSR,
IQCJ-SCHIP1, IQGAP2, IRAK3, IRS4, ISM2, ITGAD, ITGB5, JAK3, JMJD7, JMJD7-PLA2G4B, KAT2A, KAT5, KAT6B, KCNA2, KCNG2, KCNH4, KCNJ8, KCTD17, KDM3B, KDM4D, KDM6A, KIAA1586, KIF4B, KIF5A, KIFC3,
KLHL17, KLHL27, KLHL8, KMT2D, KPNA6, KRT84, KRT9, KRTAP10-11, KRTAP10-2, KRTAP25-1, L1CAM, LAMA1, LAMA5, LAMC1, LDLRAD2, LGI2, LILRA1, LIMCH1, LMTK3, LONP2, LOXL3, LRFN5, LRP1B, LRRC31, LRRC37B,
LRRC49, LRRTM4, LTK, LYG1, LYZL1, MAGI2, MANBA, MANEA, MAOB, MAP3K13, MAP3K19, MAP3K9, MAPRE2, MARK4, MASP1, MAST1, MATK, MAU2, MCC, MCM3, MED12L, MEI1, MFSD2B, MGAM, MIS18A,
MKRN3, MMP25, MNDA, MNX1, MOCOS, MOGAT3, MON1B, MPV17L2, MRPL48, MS4A15, MST1, MTHFD1L, MTHFSD, MTR, MTUS1, MUC16, MUC17, MUC4, MUC5AC, MUC5B, MX2, MYCT1, MYEOV, MYH1, MYH11,
MYH6, MYH7, MYLK3, MYO16, MYO18B, MYO1D, MYO1E, MYO3B, MYO5C, MYO7B, MYOM3, MYT1L, NAV1, NBAS, NBEAL1, NBPF10, NBPF20, NCKAP1L, NDUFA6, NECTIN3, NEDD4, NEDD4L, NEIL3, NELFCD, NEMP2,
NES, NFE2L2, NID1, NIPAL1, NKAPL, NLGN1, NLRP8, NMBR, NME5, NNMT, NOC2L, NOP58, NOTCH1, NOX4, NPEPPS, NPVF, NPY2R, NRAP, NRXN3, NT5DC1, NTSR2, NUP205, NUTM2F, OBSCN, ODAM,
OLFML2A, ONECUT1, OR14A16, OR1L8, OR2A7, OR2AJ1, OR2L2, OR2T2, OR4A16, OR4C3, OR4D6, OR4M2, OR51A4, OR51E1, OR51E2, OR51S1, OR52B4, OR52J3, OR56A4, OR5B21, OR5D13, OR5D3, OR5H2, OR5L2, OR8B3,
OR8D4, OR9K2, OS9, OSMR, OTOL1, P4HA2, PAMR1, PAQR8, PARM1, PARP4, PARVA, PASK, PAX6, PAX7, PCDHA1, PCDHB12, PCDHB7, PCDHB8, PCDHGA12, PCDHGA8, PCDHGC4, PCNT, PCNX3, PCOLCE, PCSK5,
PCYT1B, PDE1C, PDE4DIP, PDPR, PDZD8, PEG3, PHF20L1, PHLPP2, PHOX2A, PIEZO1, PIGN, PIGQ, PISD, PIWIL2, PKD1L1, PKHD1, PLA2G2D, PLEC, PLEKHD1, PLEKHM1, PLIN3, PLIN5, PLSCR2, PLXNA4, PLXND1,
PNISR, POGLUT1, POLA1, POLR2M, POLR3A, POM121L12, POPDC2, POR, PPARD, PPM1A, PPM1J, PPP1R16B, PPP2R2D, PPP6R3, PRDM7, PRIM2, PRKDC, PRLH, PRP4K, PRR21, PRRG3, PSG11, PSTPIP2, PTCH2, PTGS1,
PTPA, PTPN14, PTPRB, PTPRJ, PTPRU, QRSL1, QTRT1, RAB36, RAB3GAP2, RAD21, RAD23A, RAD51AP2, RAD9A, RANGAP1, RAPGEF6, RASAL3, RB1, RBFA, RBL2, RBM7, RBP3, REG1A, REL, RELN, RGPD4,
RGS20, RGS22, RGS7BP, RIF1, RIN3, RIOX2, RIT2, RNASET2, RNF10, RNF111, RNLS, ROBO3, ROCK2, RPE65, RPH3A, RPL22, RPS16, RTN1, RTP1, RTTN, RYR1, RYR2, RYR3, SACK1A, SACK1B,
SAMD3, SARDH, SAXO2, SCHIP1, SCN10A, SCN11A, SCN3A, SCN7A, SCN8A, SCN9A, SCUBE2, SCUBE3, SDK2, SDR42E1, SEC24C, SEC31B, SEMA4B, SEMA7A, SEPTIN10, SEPTIN9, SERINC2, SERPINB4, SH3GLB2, SHANK1, SHANK2,
SHC2, SHMT1, SHMT2, SI, SIAH3, SIDT1, SIGLEC10, SIGLEC12, SIM1, SIX4, SLC12A4, SLC15A3, SLC16A12, SLC17A6, SLC1A7, SLC22A10, SLC25A22, SLC26A4, SLC29A1, SLC2A2, SLC30A10, SLC35A3, SLC35F4, SLC35G2, SLC36A4,
SLC38A10, SLC45A4, SLC5A3, SLC6A7, SLC7A10, SLC7A3, SLC7A9, SLC8A1, SLCO4A1, SLIT2, SLIT3, SLTM, SMPD4, SMTN, SNRNP200, SNX14, SNX32, SOCS6, SORCS2, SOST, SP140L, SPATA21, SPATA31A6, SPATA31D1, SPATA31D4,
SPRY4, SPTBN4, STEAP1, STK11IP, STK38L, STON1, STON2, SUOX, SUPV3L1, SVEP1, SYK, SYNGAP1, SYNJ2, SYT1, SYT5, SZT2, TAAR8, TACR3, TAF1C, TAF1L, TAF2, TAF6, TANC2, TAOK3, TARBP1,
TAS2R30, TBC1D1, TBC1D31, TBL2, TBP, TBX18, TCF12, TDRD1, TECPR2, TENM1, TEP1, TEX13A, TG, TGM3, THRAP3, TIAM2, TJP1, TKFC, TMC2, TMC3, TMCC1, TMED5, TMEM106A, TMEM130, TMEM131,
TMEM132E, TMEM170B, TMEM174, TMEM184B, TMEM196, TNC, TNFSF15, TNK2, TNPO3, TNS1, TOP2B, TP53, TPK1, TPM2, TRAF3IP3, TRDMT1, TREM1, TREML1, TRIM3, TRIM33, TRIM42, TRIM48, TRPM2, TRPV5, TSC22D2,
TSPAN9, TSPEAR, TSPOAP1, TTF1, TTLL12, TTLL13, TTN, TUT7, TXNDC16, TYW1, UBA6, UBR5, UGT1A3, UGT2B28, UGT3A1, UGT8, ULK2, UNC13C, UNC5C, URB1, UROC1, USH2A, USP11, USP34, USPL1,
VANGL2, VCAM1, VCPKMT, VGLL1, VIT, VLDLR, VPS53, VPS8, VRTN, VWF, WDFY3, WDFY4, WDR7, WDR72, WDR81, WDR87, WDTC1, WIPF3, WNK1, WNT5B, WT1, WT1-AS, WWP2, XIRP2, XPC,
YJEFN3, YTHDC2, ZAP70, ZC3H11A, ZC3H7B, ZC3HAV1L, ZDHHC24, ZIC2, ZIC3, ZIM2, ZKSCAN4, ZNF112, ZNF117, ZNF142, ZNF155, ZNF165, ZNF208, ZNF211, ZNF267, ZNF318, ZNF322, ZNF358, ZNF382, ZNF407, ZNF420,
ZNF426, ZNF432, ZNF485, ZNF517, ZNF536, ZNF558, ZNF559, ZNF569, ZNF607, ZNF615, ZNF671, ZNF682, ZNF708, ZNF732, ZNF777, ZNF80, ZNF831, ZNF99, ZP2, ZSWIM2, ZSWIM4
